Phenotype: Sleep apnea
Organism: Homo sapiens
Source: Human Phenotype Ontology gene annotations
An intermittent cessation of airflow at the mouth and nose during sleep is known as sleep apnea. Apneas that last at least 10 seconds are considered significant, but individuals with sleep apnea may experience apneas lasting from 20 seconds up to 2 or 3 minutes. Patients may have up to 15 events per hour of sleep.
Identifier: HP:0010535
Synonyms: Pauses in breathing while sleeping; Sleep apnoea
Parent terms: is a Sleep-related breathing disorders
Child terms with annotated genes: Obstructive sleep apnea (92); Central sleep apnea (25)

Genes with this phenotype in their diseases (91):
- TCF4 (transcription factor 4): Pitt-Hopkins syndrome (ORPHA:2896, frequent)
- NAA80 (N-alpha-acetyltransferase 80, NatH catalytic subunit): auroneurodental syndrome (OMIM:620830, 1/1)
- MAGEL2 (MAGE family member L2): Prader-Willi syndrome (OMIM:176270, frequent); Schaaf-Yang syndrome (ORPHA:398069, frequent); Schaaf-Yang syndrome (OMIM:615547, 2/4)
- LRRC32 (leucine rich repeat containing 32): cleft palate, proliferative retinopathy, and developmental delay (OMIM:619074, 2/2)
- COLQ (collagen like tail subunit of asymmetric acetylcholinesterase): Synaptic congenital myasthenic syndrome (ORPHA:98915, occasional)
- PIK3CA (phosphatidylinositol-4,5-bisphosphate 3-kinase catalytic subunit alpha): Congenital infiltrating lipomatosis of the face (ORPHA:583097, occasional)
- EXT2 (exostosin glycosyltransferase 2): seizures-scoliosis-macrocephaly syndrome (OMIM:616682, 1/4)
- NCAPG2 (non-SMC condensin II complex subunit G2): Khan-Khan-Katsanis syndrome (OMIM:618460, 1/2)
- FXN (frataxin): Friedreich ataxia (ORPHA:95, occasional)
- MARK2 (microtubule affinity regulating kinase 2): autosomal dominant intellectual developmental disorder 76 (OMIM:621285, 1/2)
- MED27 (mediator complex subunit 27): neurodevelopmental disorder with spasticity, cataracts, and cerebellar hypoplasia (OMIM:619286, 2/14)
- RERE (arginine-glutamic acid dipeptide repeats): neurodevelopmental disorder with or without anomalies of the brain, eye, or heart (OMIM:616975, 1/10)
- SNORD116-1 (small nucleolar RNA, C/D box 116-1): Prader-Willi syndrome (OMIM:176270, frequent)
- MUSK (muscle associated receptor tyrosine kinase): congenital myasthenic syndrome 9 (OMIM:616325, 1/1)
- FLCN (folliculin): Potocki-Lupski syndrome (OMIM:610883)
- CEP57 (centrosomal protein 57): mosaic variegated aneuploidy syndrome 2 (OMIM:614114, 2/5)
- AHDC1 (AT-hook DNA binding motif containing 1): AHDC1-related intellectual disability - obstructive sleep apnea - mild dysmorphism syndrome (OMIM:615829, 9/29)
- TNFSF4 (TNF superfamily member 4): Narcolepsy type 1 (ORPHA:2073, occasional)
- NEFH (neurofilament heavy chain): amyotrophic lateral sclerosis type 1 (OMIM:105400)
- DCTN1 (dynactin subunit 1): amyotrophic lateral sclerosis type 1 (OMIM:105400)
- DPH2 (diphthamide biosynthesis 2): Craniofacial dysplasia-short stature-ectodermal anomalies-intellectual disability syndrome (ORPHA:459061, occasional)
- MYT1L (myelin transcription factor 1 like): MYT1L-related developmental delay-intellectual disability-obesity syndrome (ORPHA:647799, very rare)
- USP7 (ubiquitin specific peptidase 7): Hao-Fountain syndrome due to 16p13.2 microdeletion (ORPHA:500055, occasional)
- MOG (myelin oligodendrocyte glycoprotein): Narcolepsy type 1 (ORPHA:2073, occasional)
- PRMT7 (protein arginine methyltransferase 7): Short stature-brachydactyly-obesity-global developmental delay syndrome (ORPHA:464288, occasional)
- SOD1 (superoxide dismutase 1): amyotrophic lateral sclerosis type 1 (OMIM:105400)
- BRAF (B-Raf proto-oncogene, serine/threonine kinase): Craniopharyngioma (ORPHA:54595, occasional)
- GRIN2A (glutamate ionotropic receptor NMDA type subunit 2A): Self-limited epilepsy with centrotemporal spikes (ORPHA:1945, frequent)
- COL13A1 (collagen type XIII alpha 1 chain): Synaptic congenital myasthenic syndrome (ORPHA:98915, occasional)
- NPAP1 (nuclear pore associated protein 1): Prader-Willi syndrome (OMIM:176270, frequent)
- ZBTB7A (zinc finger and BTB domain containing 7A): macrocephaly, neurodevelopmental delay, lymphoid hyperplasia, and persistent fetal hemoglobin (OMIM:619769, 9/11)
- PWRN1 (Prader-Willi region non-protein coding RNA 1): Prader-Willi syndrome (OMIM:176270, frequent)
- SYT1 (synaptotagmin 1): Infantile hypotonia-oculomotor anomalies-hyperkinetic movements-developmental delay syndrome (ORPHA:522077, occasional); infantile hypotonia-oculomotor anomalies-hyperkinetic movements-developmental delay syndrome (OMIM:618218, 1/11)
- FGFR3 (fibroblast growth factor receptor 3): Saethre-Chotzen syndrome (ORPHA:794, occasional); Hypochondroplasia (ORPHA:429, occasional)
- GABRG2 (gamma-aminobutyric acid type A receptor subunit gamma2): Self-limited epilepsy with centrotemporal spikes (ORPHA:1945, frequent)
- DHRS3 (dehydrogenase/reductase 3): craniosynostosis-scoliosis syndrome (OMIM:621499, 1/1)
- MKRN3-AS1 (MKRN3 antisense RNA 1): Prader-Willi syndrome (OMIM:176270, frequent)
- TSPYL1 (TSPY like 1): Sudden infant death-dysgenesis of the testes syndrome (ORPHA:168593, very frequent)
- MRPS34 (mitochondrial ribosomal protein S34): combined oxidative phosphorylation deficiency 32 (OMIM:617664, 2/6)
- C2CD3 (C2 domain containing 3 centriole elongation regulator): Orofaciodigital syndrome type 14 (ORPHA:434179, frequent)
- SNHG14 (small nucleolar RNA host gene 14): Prader-Willi syndrome (OMIM:176270, frequent)
- P2RY11 (purinergic receptor P2Y11): Narcolepsy type 1 (ORPHA:2073, occasional)
- HLA-DRB1 (major histocompatibility complex, class II, DR beta 1): Narcolepsy type 1 (ORPHA:2073, occasional)
- RUNX2 (RUNX family transcription factor 2): Cleidocranial dysplasia (ORPHA:1452, occasional)
- LARP7 (La ribonucleoprotein 7, transcriptional regulator): Alazami syndrome (ORPHA:319671, occasional)
- GSN (gelsolin): AGel amyloidosis (ORPHA:85448, occasional)
- SIN3A (SIN3 transcription regulator family member A): chromosome 15q24 deletion syndrome (OMIM:613406, 1/11)
- RNU5B-1 (RNA, U5B small nuclear 1): neurodevelopmental disorder with seizures and joint laxity (OMIM:621302, 3/3)
- GPR101 (G protein-coupled receptor 101): Acromegaly (ORPHA:963, frequent); Chromosome Xq26.3 Duplication Syndrome (OMIM:300942)
- AFF4 (ALF transcription elongation factor 4): cognitive impairment - coarse facies - heart defects - obesity - pulmonary involvement - short stature - skeletal dysplasia syndrome (OMIM:616368, 2/3); Cognitive impairment-coarse facies-heart defects-obesity-pulmonary involvement-short stature-skeletal dysplasia syndrome (ORPHA:444077, occasional)
- AIP (AHR interacting HSP90 co-chaperone): Acromegaly (ORPHA:963, frequent)
- NUP54 (nucleoporin 54): dystonia 37, early-onset, with striatal lesions (OMIM:620427, 1/3)
- PWAR1 (Prader Willi/Angelman region RNA 1): Prader-Willi syndrome (OMIM:176270, frequent)
- SNORD115-1 (small nucleolar RNA, C/D box 115-1): Prader-Willi syndrome (OMIM:176270, frequent)
- PRPH (peripherin): amyotrophic lateral sclerosis type 1 (OMIM:105400)
- CTSH (cathepsin H): Narcolepsy type 1 (ORPHA:2073, occasional)
- SOX9 (SRY-box transcription factor 9): Isolated Pierre Robin sequence (ORPHA:718, occasional)
- SRPX2 (sushi repeat containing protein X-linked 2): Self-limited epilepsy with centrotemporal spikes (ORPHA:1945, frequent)
- ARL3 (ARF like GTPase 3): Joubert syndrome 35 (OMIM:618161, 1/4)
- VPS51 (VPS51 subunit of GARP complex): pontocerebellar hypoplasia, type 13 (OMIM:618606, 1/1)
- ZNF365 (zinc finger protein 365): Narcolepsy type 1 (ORPHA:2073, occasional)
- HCRT (hypocretin neuropeptide precursor): Narcolepsy type 1 (ORPHA:2073, occasional)
- UBAP2L (ubiquitin associated protein 2 like): neurodevelopmental disorder with impaired language, behavioral abnormalities, and dysmorphic facies (OMIM:620494, 2/2)
- DNM1L (dynamin 1L): encephalopathy, lethal, due to defective mitochondrial peroxisomal fission 1 (OMIM:614388, 1/1)
- IDS (iduronate 2-sulfatase): mucopolysaccharidosis type 2 (OMIM:309900, 13/142)
- SLC32A1 (solute carrier family 32 member 1): developmental and epileptic encephalopathy 114 (OMIM:620774, 1/4)
- RAI1 (retinoic acid induced 1): Smith-Magenis syndrome (ORPHA:819, occasional); 17p11.2 microduplication syndrome (ORPHA:1713, very frequent); Potocki-Lupski syndrome (OMIM:610883)
- TM2D3 (TM2 domain containing 3): neurocardiorenal malformation syndrome (OMIM:621379, 1/1)
- GNE (glucosamine (UDP-N-acetyl)-2-epimerase/N-acetylmannosamine kinase): sialuria (OMIM:269921); Sialuria (ORPHA:3166, very frequent)
- ABCC9 (ATP binding cassette subfamily C member 9): intellectual disability and myopathy syndrome (OMIM:619719, 2/2)
- LAMB2 (laminin subunit beta 2): Synaptic congenital myasthenic syndrome (ORPHA:98915, occasional)
- NDUFAF2 (NADH:ubiquinone oxidoreductase complex assembly factor 2): mitochondrial complex I deficiency, nuclear type 10 (OMIM:618233, 1/1)
- PABPN1 (poly(A) binding protein nuclear 1): Oculopharyngeal muscular dystrophy (ORPHA:270, very rare)
- HLA-DQB1 (major histocompatibility complex, class II, DQ beta 1): Narcolepsy type 1 (ORPHA:2073, occasional)
- ASNS (asparagine synthetase (glutamine-hydrolyzing)): congenital microcephaly - severe encephalopathy - progressive cerebral atrophy syndrome (OMIM:615574, 1/1)
- HERC2 (HECT and RLD domain containing E3 ubiquitin protein ligase 2): Prader-Willi syndrome (OMIM:176270, frequent)
- DPH1 (diphthamide biosynthesis 1): Craniofacial dysplasia-short stature-ectodermal anomalies-intellectual disability syndrome (ORPHA:459061, occasional)
- FGFR2 (fibroblast growth factor receptor 2): Saethre-Chotzen syndrome (ORPHA:794, occasional); Crouzon syndrome (OMIM:123500)
- LRRC7 (leucine rich repeat containing 7): autosomal dominant intellectual developmental disorder 77 (OMIM:621415, 2/2)
- TWIST1 (twist family bHLH transcription factor 1): Saethre-Chotzen syndrome (ORPHA:794, occasional)
- PRNP (prion protein (Kanno blood group)): Fatal familial insomnia (ORPHA:466, frequent)
- PRKAR1A (protein kinase cAMP-dependent type I regulatory subunit alpha): Carney complex, type 1 (OMIM:160980, 1/1)
- SPOP (speckle type BTB/POZ protein): Nabais Sa-de Vries Syndrome, Type 2 (OMIM:618829, 3/5)
- RPS6KA3 (ribosomal protein S6 kinase A3): Coffin-Lowry syndrome (ORPHA:192, occasional)
- NDUFS2 (NADH:ubiquinone oxidoreductase core subunit S2): mitochondrial complex I deficiency, nuclear type 6 (OMIM:618228, 1/6)
- LTBP3 (latent transforming growth factor beta binding protein 3): geleophysic dysplasia 3 (OMIM:617809)
- CTNNB1 (catenin beta 1): Craniopharyngioma (ORPHA:54595, occasional)
- ARSB (arylsulfatase B): mucopolysaccharidosis type 6 (OMIM:253200, 23/28)
- MKRN3 (makorin ring finger protein 3): Prader-Willi syndrome (OMIM:176270, frequent)
- HSPB8 (heat shock protein family B (small) member 8): myopathy, myofibrillar, 13, with rimmed vacuoles (OMIM:621078, 1/1)
- ATP1A2 (ATPase Na+/K+ transporting subunit alpha 2): developmental and epileptic encephalopathy 98 (OMIM:619605, 1/6)

Further genes annotated to more specific terms (97):
- ACBD6 (acyl-CoA binding domain containing 6)
- ADAMTSL2 (ADAMTS like 2)
- ADRA2A (adrenoceptor alpha 2A)
- ALPK3 (alpha kinase 3)
- AMOTL1 (angiomotin like 1)
- ARCN1 (archain 1 coat protein complex I subunit delta)
- ASCC3 (activating signal cointegrator 1 complex subunit 3)
- ASCL1 (achaete-scute family bHLH transcription factor 1)
- ASXL1 (ASXL transcriptional regulator 1)
- ATN1 (atrophin 1)
- ATXN7L3 (ataxin 7 like 3)
- BICD2 (BICD cargo adaptor 2)
- BMP2 (bone morphogenetic protein 2)
- CA2 (carbonic anhydrase 2)
- CACNA1C (calcium voltage-gated channel subunit alpha1 C)
- CACNA1I (calcium voltage-gated channel subunit alpha1 I)
- CACNA2D1 (calcium voltage-gated channel auxiliary subunit alpha2delta 1)
- CAPRIN1 (cell cycle associated protein 1)
- CCDC47 (coiled-coil domain containing 47)
- CDC42BPB (CDC42 binding protein kinase beta)
- CDK13 (cyclin dependent kinase 13)
- CHAMP1 (chromosome alignment maintaining phosphoprotein 1)
- CNBP (CCHC-type zinc finger nucleic acid binding protein)
- COQ2 (coenzyme Q2, polyprenyltransferase)
- CREBBP (CREB binding lysine acetyltransferase)
- CRELD1 (CRELD disulfide isomerase 1)
- CTSK (cathepsin K)
- DDB1 (damage specific DNA binding protein 1)
- DHRSX (dehydrogenase/reductase X-linked)
- DKK1 (dickkopf Wnt signaling pathway inhibitor 1)
- DMD (dystrophin)
- DNA2 (DNA replication helicase/nuclease 2)
- DOT1L (DOT1 like histone lysine methyltransferase)
- DPH5 (diphthamide biosynthesis 5)
- DVL1 (dishevelled segment polarity protein 1)
- EDN1 (endothelin 1)
- EP300 (EP300 lysine acetyltransferase)
- EXOC2 (exocyst complex component 2)
- FBN1 (fibrillin 1)
- FBXO28 (F-box protein 28)
- FEM1B (fem-1 homolog B)
- FLNA (filamin A)
- FLVCR1 (FLVCR choline and heme transporter 1)
- FXR1 (FMR1 autosomal homolog 1)
- GNAI3 (G protein subunit alpha i3)
- GNPTAB (N-acetylglucosamine-1-phosphate transferase subunits alpha and beta)
- GRB10 (growth factor receptor bound protein 10)
- GRHL3 (grainyhead like transcription factor 3)
- GRIN1 (glutamate ionotropic receptor NMDA type subunit 1)
- GUSB (glucuronidase beta)
- H4C5 (H4 clustered histone 5)
- HNRNPC (heterogeneous nuclear ribonucleoprotein C)
- HRAS (HRas proto-oncogene, GTPase)
- IDUA (alpha-L-iduronidase)
- KCNK3 (potassium two pore domain channel subfamily K member 3)
- LRPPRC (leucine rich pentatricopeptide repeat containing)
- MCM3AP (minichromosome maintenance complex component 3 associated protein)
- MED16 (mediator complex subunit 16)
- MSL2 (MSL complex subunit 2)
- NACC1 (nucleus accumbens associated 1)
- NADK2 (NAD kinase 2, mitochondrial)
- NDN (necdin, MAGE family member)
- NFIX (nuclear factor I X)
- NGLY1 (N-glycanase 1)
- NONO (non-POU domain containing octamer binding)
- NOTCH3 (notch receptor 3)
- OCA2 (OCA2 melanosomal transmembrane protein)
- PCGF2 (polycomb group ring finger 2)
- PHOX2B (paired like homeobox 2B)
- PIGT (phosphatidylinositol glycan anchor biosynthesis class T)
- PLCB4 (phospholipase C beta 4)
- POGZ (pogo transposable element derived with ZNF domain)
- PRKAR1B (protein kinase cAMP-dependent type I regulatory subunit beta)
- PRPS1 (phosphoribosyl pyrophosphate synthetase 1)
- PRR12 (proline rich 12)
- PTH1R (parathyroid hormone 1 receptor)
- RAB11B (RAB11B, member RAS oncogene family)
- RECQL4 (RecQ like helicase 4)
- RET (ret proto-oncogene)
- RFC4 (replication factor C subunit 4)
- RNH1 (ribonuclease/angiogenin inhibitor 1)
- RNU2-2 (RNA, U2 small nuclear 2)
- SATB2 (SATB homeobox 2)
- SH3BP2 (SH3 domain binding protein 2)
- SIM1 (SIM bHLH transcription factor 1)
- SKI (SKI proto-oncogene)
- SNRPN (small nuclear ribonucleoprotein polypeptide N)
- SOX17 (SRY-box transcription factor 17)
- TERT (telomerase reverse transcriptase)
- TGFBR1 (transforming growth factor beta receptor 1)
- TNNT1 (troponin T1, slow skeletal type)
- TRPV4 (transient receptor potential cation channel subfamily V member 4)
- UBB (ubiquitin B)
- WSB2 (WD repeat and SOCS box containing 2)
- ZFX (zinc finger protein X-linked)
- ZMYM2 (zinc finger MYM-type containing 2)
- ZNF462 (zinc finger protein 462)
